gga-miR-34b-5p
Gallus gallus, miRDB v6.0

Method: targets predicted by MirTarget, scored from 50 to 100; a score above 80 is most likely real

Predicted targets, score 80 to 90 (56):
AFDN, AKAP1, AMER1, ANKRD12, ARRDC3, ASXL2, ATL2, C5orf15, CALD1, CCNL1, CGGBP1, CREB1, DELE, DNAJC13, DRCC1, DVL1, EMC7, GNS, GRHL1, GSTA3, IFIH1, IKZF5, IQGAP2, KDM4B, KIF1B,
KLHL4, LECT1, LOC101751878, LOC427775, MAOA, MLLT3, MTUS2, MYF6, NCOA7, NRP1, OXSR1, PCSK1, PDE7A, PHF6, PHTF2, PPP2R5D, PTPRG, RAD54L2, RAPGEF4, RCAN1, SEC11A, SFSWAP, SH3BGRL3, SNIP1, SPECC1L,
STAG2, TLCD4, TMEM38B, UBP1, WDFY1, ZMYND11

Predicted targets, score 90 to 100 (32):
- AIM1 (absent in melanoma 1)
- ALDH5A1 (aldehyde dehydrogenase 5 family member A1)
- ANKS1B (ankyrin repeat and sterile alpha motif domain containing 1B)
- ARID2 (AT-rich interaction domain 2)
- ARNT2 (aryl hydrocarbon receptor nuclear translocator 2)
- BTBD11 (BTB domain containing 11)
- CAMSAP2 (calmodulin regulated spectrin associated protein family member 2)
- CBLB (Cbl proto-oncogene B)
- CDKL5 (cyclin dependent kinase like 5)
- CYP2J21 (cytochrome P450, family 2, subfamily J, polypeptide 21)
- DAAM1 (dishevelled associated activator of morphogenesis 1)
- DLL1 (delta like canonical Notch ligand 1)
- FABP5 (fatty acid binding protein 5)
- GLTSCR1L (GLTSCR1 like)
- GPD1L (glycerol-3-phosphate dehydrogenase 1 like)
- GPR27 (G protein-coupled receptor 27)
- JAZF1 (JAZF zinc finger 1)
- LOC101752065 (angiopoietin-related protein 7-like)
- LOC121106452 (cytochrome P450 2J2-like)
- MTM1 (myotubularin 1)
- NRSN1 (neurensin 1)
- PDE7B (phosphodiesterase 7B)
- PUM1 (pumilio RNA binding family member 1)
- RGS6 (regulator of G protein signaling 6)
- RPP38 (ribonuclease P/MRP subunit p38)
- SLC19A2 (solute carrier family 19 member 2)
- SOGA1 (suppressor of glucose, autophagy associated 1)
- TENM1 (teneurin transmembrane protein 1)
- TGM2 (transglutaminase 2)
- UHRF1BP1 (UHRF1 binding protein 1)
- USP15 (ubiquitin specific peptidase 15)
- XKR6 (XK related 6)

Transcript models since retired from RefSeq, score 80 or more (29):
XM_004937551, XM_004937554, XM_004937931, XM_015278191, XM_015280129, XM_015280132, XM_015281916, XM_015281965, XM_015282673, XM_015283846, XM_015284536, XM_015284542, XM_015286512, XM_015286513, XM_015287743, XM_015289611, XM_015290295, XM_015290338, XM_015290354, XM_015290629, XM_015291093, XM_015291177, XM_015292041, XM_015293116, XM_015294018,
XM_015294062, XM_015294372, XM_015295542, XM_015300467
